IRF8 21731497 ChIP-ChIP J774 Mouse
Mus musculus, Enrichr library ChEA 2022

Study: PMID:21731497
Set type: target genes near binding peaks of a transcription factor in ChIP experiments
Resource: https://maayanlab.cloud/chea3/

Genes (219):
Abcd1, Abhd14b, Abhd2, Acvr2a, Adamts2, Adck5, Add2, Aif1, Akap1, Alg9, Ankrd42, Arhgap22, Asgr2, Atad2b, Atp6v0a1, Atrx, Btc, Cab39l, Capza2, Carhsp1, Casp1, Cbl, Ccdc106, Cd274, Cd53,
Cd68, Cd74, Cdc26, Cdc42se1, Cdca7, Clec9a, Cln8, Clspn, Cotl1, Cox18, Cox7b, Cpap, Cript, Csf3r, Ctps2, Ctsb, Ctsd, Ctss, Cybb, Cyp46a1, Dapp1, Dctn5, Dennd2a, Dennd4b, Dido1,
Dmpk, Dtx2, Dtx3l, Ehd1, Eif2s1, Eif4enif1, Elf4, Elp3, En2, Entpd1, Ercc6l, Erp29, Etv3, Fastkd3, Fpgt, Frem2, Gbp2, Gbp3, Gbp6, Gimap6, Gins3, Golt1b, Gpr150, Gpr18, Gpr68,
Gpr88, Gripap1, Grn, Hax1, Helb, Hexa, Hk3, Hmgcl, Hmox1, Hoxa1, Hoxc10, Hrh4, Hsd17b4, Hsp90ab1, Htatip2, Htr2c, Ide, Ifi35, Ifih1, Ifnb1, Il18r1, Ints12, Irf5, Irgm1, Irx3,
Irx5, Iscu, Isg20, Itga5, Itpka, Kif27, Klf7, Kynu, Lamp1, Lbr, Ldhc, Lig4, Lpxn, Lsg1, Ly86, Lyar, Man2b2, Marcksl1, Mlkl, Mmd, Mnt, Mgat1, Mov10, Msh3, Mst1r,
Mtm1, Mtmr2, Mx2, Mxd1, Myo1c, Myo6, N4bp1, Napsa, Ncf1, Nckap1, Nckipsd, Necap2, Nedd4, Nlrp3, Nsd1, Nup160, Osbpl3, Otud7b, Parp14, Parp8, Pdha2, Pdlim2, Pfkp, Pgm2l1, Phgdh,
Pld4, Plek, Pnrc1, Ppm1k, Ppp1r9b, Prcp, Prss2, Psma5, Psmb10, Psmb8, Psme2, Ptk2, Ptprj, Pxk, Rchy1, Recql5, Rfx4, Rgs2, Rhpn2, Rit2, Rtp4, Rxfp4, Serpina9, Sh3bgrl, Slc10a7,
Slc12a6, Slc15a3, Gda, Nat2, Slc5a12, Slitrk1, Slurp1, Snx10, Snx30, Socs1, Xdh, Spop, Stambpl1, Tapbp, Tapbpl, Tbrg1, Tcp1, Tgfb2, Tln1, Tlr4, Tlr9, Tm6sf1, Tmem168, Tmem18, Tmem39a,
Tnfsf13b, Tpst1, Trem2, Trim26, Ttc5, Txn2, Ucp2, Usf1, Usp18, Vezf1, Vps26a, Wasf1, Wipf1, Xcr1, Xpo6, Zbtb32, Zdhhc6, Zfhx4, Zfx
